Organism: Homo sapiens
Source: Enrichr library huMAP
Set type: proteins that physically interact with the named protein or belong to its complex
Resource: http://proteincomplexes.org/

Genes (29):
- DDX17 (DEAD-box helicase 17)
- RBM15 (RNA binding motif protein 15)
- SNRPA1 (small nuclear ribonucleoprotein polypeptide A')
- SNRPD1 (small nuclear ribonucleoprotein D1 polypeptide)
- SF3B2 (splicing factor 3b subunit 2)
- USP39 (ubiquitin specific peptidase 39)
- PRPF18 (pre-mRNA processing factor 18)
- PRPF6 (pre-mRNA processing factor 6)
- SNRPD2 (small nuclear ribonucleoprotein D2 polypeptide)
- SRRT (serrate, RNA effector molecule)
- LRRC47 (leucine rich repeat containing 47)
- MTPN (myotrophin)
- SF3B6 (splicing factor 3b subunit 6)
- CDC5L (cell division cycle 5 like)
- P3H1 (prolyl 3-hydroxylase 1)
- SMNDC1 (survival motor neuron domain containing 1)
- SF3A2 (splicing factor 3a subunit 2)
- CPSF6 (cleavage and polyadenylation specific factor 6)
- SF3B4 (splicing factor 3b subunit 4)
- PRPF8 (pre-mRNA processing factor 8)
- CD2BP2 (CD2 cytoplasmic tail binding protein 2)
- CPSF7 (cleavage and polyadenylation specific factor 7)
- SF3B3 (splicing factor 3b subunit 3)
- SF3A3 (splicing factor 3a subunit 3)
- THOC2 (THO complex subunit 2)
- RBM26 (RNA binding motif protein 26)
- U2SURP (U2 snRNP associated SURP domain containing)
- TAOK1 (TAO kinase 1)
- SF3A1 (splicing factor 3a subunit 1)

Gene set: NUDT21
